Organism: Homo sapiens
Source: Harmonizome dataset GWAS Catalog SNP-Phenotype Associations
Set type: phenotype
Association: gene-phenotype associations by manual GWAS curation
Measurement: genetic association by data aggregation from genome-wide association and other genetic association studies

Genes (9):
- DDX54 (DEAD-box helicase 54)
- PCSK5 (proprotein convertase subtilisin/kexin type 5)
- SCUBE1 (signal peptide, CUB domain and EGF like domain containing 1)
- ZNF664-FAM101A
- SHANK2 (SH3 and multiple ankyrin repeat domains 2)
- SLC30A4 (solute carrier family 30 member 4)
- ENPP3 (ectonucleotide pyrophosphatase/phosphodiesterase 3)
- C6 (complement C6)
- KDM4C (lysine demethylase 4C)

Gene list: Response to fenofibrate (adiponectin levels)
Link: https://www.ebi.ac.uk/gwas/search?query=Response to fenofibrate (adiponectin levels)
